# Congenital long QT syndrome

Organism: Homo sapiens
Source: Enrichr library DisGeNET
Set type: genes associated with a disease
Resource: https://www.disgenet.org

Genes (30):
AKAP9 ATN1 ATP2B4 CACNA1C CALM1 CALM2 CALM3 CAV3 EDA GJB6 GOLGA2 HAND2 HARS1 HGS KCNA3 KCNA4 KCNA5 KCNE1 KCNE2 KCNH2 KCNJ2 KCNK3 KCNQ1 NOS1AP RWS
SCD SCN4B SCN5A SNTA1 SRSF5
